# HP_ABNORMAL_PULMONARY_INTERSTITIAL_MORPHOLOGY

Organism: Homo sapiens
Source: MSigDB 2026.2.Hs, Human Phenotype Ontology

Abnormal pulmonary interstitial morphology. Abnormality of the lung parenchyma extending to the pulmonary interstitium and leading to diffuse pulmonary fibrosis. [https://orcid.org/0000-0002-0736-9199]

Members (174):
ABCA3, ADAMTSL2, AGR2, AIRE, AP3B1, AP3D1, ASAH1, ATP11A, BACH2, BMP15, BMPR2, BNC1, BRWD1, BTK, BTNL2, CASP10, CAV1, CCDC39, CCDC40, CCN2, CCNO, CCR6, CFAP221, CFAP298, CFAP300,
CFAP74, CLXN, COL3A1, COPA, CSF2RA, CSF2RB, CTC1, CTLA4, CYBC1, DAW1, DKC1, DNAAF1, DNAAF11, DNAAF19, DNAAF2, DNAAF3, DNAAF4, DNAAF5, DNAAF6, DNAH1, DNAH11, DNAH5, DNAH7, DNAH9, DNAI1,
DNAI2, DNAJB13, DNAJB4, DNAL1, DOCK2, DPP9, DRC1, DRC2, DRC4, DSP, EHHADH, EIF2AK4, FAM111B, FAM13A, FARSA, FARSB, FAS, FASLG, FBN1, FIGLA, FOXJ1, FOXP3, FSHR, GAS2L2, GATM,
GBA1, HCK, HLA-B, HLA-DPA1, HLA-DPB1, HLA-DRB1, HMOX1, HPS1, HPS4, HPS6, HYDIN, IL1RN, IL2RA, IL2RB, IRF5, ITGA3, ITPR3, KIAA0319L, LRRC56, LTBP3, MAP2K1, MARS1, MCIDAS, MRPS22, MSH4,
MUC5B, NAF1, NDUFAF6, NEK10, NHP2, NKX2-1, NME5, NME8, NOP10, NPC2, NR5A1, NRAS, NSMCE3, NUP107, ODAD1, ODAD2, ODAD3, ODAD4, OFD1, PAK2, PARN, PIK3CG, PLCG2, PLEC, POLR3H,
POT1, PRTN3, PSMC3IP, PTPN22, RAC2, RAG1, RCBTB1, RNF168, RPA1, RPGR, RSPH1, RSPH3, RSPH4A, RSPH9, RTEL1, SCARB2, SFTPA1, SFTPA2, SFTPB, SFTPC, SLC34A1, SLC34A2, SLC7A7, SMPD1, SOX17,
SP110, SPAG1, SPEF2, SPIDR, SPINK5, STAT3, STAT5B, STING1, STK36, STN1, STXBP2, TERC, TERT, THOC2, TINF2, TOM1, TP53, TRAF3, TTC12, UNC119, ZCCHC8, ZMYND10, ZNFX1, ZSWIM7

Exact source: HP:0006530
